non-syndromic X-linked intellectual disability 63
Rattus norvegicus, Alliance of Genome Resources disease annotations

A non-syndromic X-linked intellectual disability characterized by moderate to severe nonprogressive intellectual disability in males and moderate intellectual disability to normal intelligence in females that has material basis in heterozygous mutation in the ACSL4 gene on chromosome Xq23.

Identifier: DOID:0112050
Synonyms: ACSL4-RELATED CONDITION; ACSL4-related intellectual disability; INTELLECTUAL DISABILITY, X-LINKED 63; MRX63; MRX68; XLID63
Parent terms: is a non-syndromic X-linked intellectual disability; is a X-linked dominant disease
Evidence codes: IEA electronic annotation

Associated genes (2):
- Acsl4 (acyl-CoA synthetase long-chain family member 4): implicated via orthology, IEA based on ACSL4 (Hsa), Acsl (Dme)
- Acsl3 (acyl-CoA synthetase long-chain family member 3): implicated via orthology, IEA based on Acsl (Dme)
